Organism: Homo sapiens
Source: Harmonizome dataset CCLE Cell Line Gene Expression Profiles
Set type: cell line
Association: gene-cell line associations by differential expression of gene across cell lines
Measurement: gene expression by microarray

High expression (200):
KHDC1L, CHURC1, PCDHB13, LINC00294, IMMP1L, JKAMP, FBXO3, ALOX12, DCAF4, ERH, PRRG4, ELP4, FCF1, DNAJC24, TRAV8-1, PTGR2, QSER1, IRX4, MROH2A, PADI3, LOC284023, DLGAP5, VPS37A, TRIM59, KRT14,
SLIRP, CCN6, NEMP2, TTF2, KTN1, SPRR2G, NEFM, SLC24A4, KRT74, CSTF3, TRAF6, TSBP1, TKTL2, UBLCP1, CNOT7, TCP11L1, KRT9, KRT24, CAPRIN1, SNW1, PDHA2, SYNJ2BP, COX7B, WDHD1, KRT1,
NAA30, TBX1, EIF3M, KRT6C, SMC1B, DAOA, APRG1, COMMD9, IFT80, TPCN2, ZDHHC2, CAPNS2, DEPDC7, SACK1F, LTO1, PDHX, FUBP3, SPRR4, MAPK1IP1L, FAHD1, RIOK3, GARIN4, NUDT18, CREG2, EIF2S1,
KANK3, HSPA2, FBN2, PAPLN, SEL1L, CA2, LOC100506999, GJB6, KRT6A, CDKN3, USP31, MYH7B, LOC284379, GJB2, HIPK3, CLNK, TNNT3, FZD6, LINC00242, IL17F, PCDH11Y, PHAX, GSDMC, COMMD2, LCLAT1,
NAT10, C1QTNF4, LCE3D, H1-1, ARL10, FAM238C, DSC3, DLL1, GTF2F2, IGSF10, SLC52A1, ZFP42, CERS3, ZNF410, LAMA3, KLF10, TNK1, LPAR6, MAGEA4, C9orf85, MPPED2, CFAP20DC, FER1L6-AS1, CFAP57, ACTR10,
ARID4A, TMPRSS11D, PRB3, PTPN2, TPRXL, H1-0, HSD17B3, TNNI2, DSPP, SUCLA2, OR4D1, LOC440173, TMED10, HAS3, DNAJC21, ATP1B3, MAB21L3, TSPEAR-AS2, DLX4, LSM5, USP43, DSG1, JADE2, PRB4, KRT15,
SUGT1P1, PJA1, SPRR1B, PIWIL2, PTH2R, SPRR1A, HIBCH, SLC16A2, RDH11, CUX1, TMTC3, PGK1, LOC375196, RLIM, TP63, PKMYT1, CCL27, LILRB5, LIAT1, AADACL2, CFAP52, SACK1H, SRD5A1, RDH16, SMC4,
ACTL8, CALML5, RTN4RL1, MYOT, PSMA2, THUMPD1, RAP2B, TEX35, FAM228A, DRC9, TMC1, KPNA2, NIPBL, GRIK1-AS1, B3GAT1-DT, GLIS3-AS1, DEFB125, TUBBP5, ATP4B, MED6, FHAD1, CLCA2, EXOC3-AS1, UFM1, CROT

Low expression (430):
H4C3 TMX3 ZNF23 NFKBIL1 H2BC5 H1-2 MYOG ZNF441 ACSL6 TM7SF3 FIZ1 SLC6A7 BRD2 MCM3AP PHC2 ZNF548 ZNF765 KDM5C OCEL1 ZNF211 VPS26C SMG9 HDAC6 TCF25 PGPEP1
ST3GAL3 MRPS35 LRRC46 PCCB RAB9B GET1 H4C5 LTAP1 WDR13 BBC3 AGTR2 TBC1D25 ARF1 IPO8 CASP9 UBE2J2 RSAD1 ACTL9 ZNF687 TFPT SERPINA3 LEMD2 NAT9 CLN8 UIMC1
PRKY ZFAND3 PAAF1 CTNND2 NSUN3 ROBO2 NRL CLK3 FOXO4 PACC1 EFCAB5 RNF123 C5orf58 ATXN2 ESRRG CHM ZNF41 ZNF777 MRGPRX3 REPIN1 UPRT TMEM120B RXRB GREM2 H1-4
PLK3 AJAP1 CNIH2 ERICH1 EZH1 FMOD ASPSCR1 SLC22A12 GGT7 UROC1 PIP4P1 ZNF567 UFC1 SZRD1 CC2D1B EYS ERVV-1 BTNL3 SLC66A1 VSTM2L TMEM151A LOC100506388 B4GALT3 ZNF383 CMTM2
GNPAT GTPBP2 CCR1 SPIN4 SLC6A12 PIK3R2 KATNB1 CNPY3 LGI4 TTC31 PEX19 JCHAIN ITFG2 ZNF384 LYPLA2 CSRNP2 TSPEAR APOOL ATP6V1F FAM219B MEFV LCNL1 ANKRD39 RELT ZNF566
PRKAB1 TSR2 ZNF559 PANK4 ACAA2 ATXN7L3 CLDN14 ZNF708 PI16 RPA4 PRRC2A ZNF700 ZNF260 STK36 PBX2 MCF2L2 DXO KLC4 ACTA1 COPS7A UMOD ALG8 M1AP E2F3 TTC17
GPR135 SLC35B2 ZSCAN23 EHMT2 RAB33A RIPK1 ZNF234 TADA2B ELMOD3 FANCA TLK2 SCAMP2 ZNF611 UBE2D4 MYPOP TMUB1 PON1 ING4 ARHGAP28 HDAC5 TMEM160 DNPH1 ZSCAN30 RCOR3 SYMPK
NUMA1 KPNA1 ZNF527 SPO11 MSR1 TRPC4AP ZBTB17 ZNF83 ZBTB48 CHID1 GABRB2 CISD2 ZNF282 BTBD9 NBPF3 GRIPAP1 SMIM29 IL22RA2 KLHL17 PNPLA2 CYP11B2 ZNF329 RND1 BORCS8 ZNF558
ZNF573 PSAP ADGRL4 ZNF875 TRPA1 TBL1Y SLC26A7 SLC6A13 NVL LOC100505658 ADAMTS6 PSKH1 CYP7A1 GCC1 CHRNB1 CAMKK2 YIPF3 UBA1 SCAND1 GMEB1 SVIP PDE7B ATAD3B GCN1 ZNF76
AMN1 ZNF266 CYB5A P2RY4 JMJD4 FAM194C KLHL42 TAFA5 ZNF440 UNC80 ZNF219 MMP8 HCRT ZNF468 PPP4R3C WDR26 INTS4 ZNF416 CIAO2B KLLN TRIM62 ZNF692 GPR31 BYSL DPAGT1
HECTD4 TWF2 PPP5C SYNGR4 CHPF2 DHX30 ZNF428 P2RX4 MLLT1 CELF3 DTX1 ZNF112 CARMN RFNG CENPT IKBKB RASAL3 NDST2 FBXL19 ENO3 TIMM17B ZGPAT LOH12CR2 ATF6B RAX
FICD MAPK14 KRTAP4-7 CLASP2 RTBDN MRPS33 DOK2 IL27 LOC440704 PTPN9 GCAT TEDDM1 ZBTB22 FMC1 MAGEC2 PLEKHJ1 TMEM222 ZNF823 ZNF675 TCN2 TMED6 GGA3 DOHH DCPS ME2
GMPPB ZNF672 LOC100506125 C20orf96 MAPKAPK5 ARHGEF9 ADAT1 ENTHD1 QDPR SMG5 TMEM35A ST3GAL2 ITIH5 ULK1 SHARPIN GRIA2 GGTLC1 OVOL3 ANKS3 LOC100130503 KRTAP3-3 ATP6V0B ZNF175 TRAFD1 CCNI
PIGC YARS2 OAZ2 IFT46 TMSB15B TNFSF4 USP35 AQP11 ZNF709 KDM4A QPCTL THSD7A FPGS POGLUT1 EXOC7 MGMT TPRA1 CXXC1 VPS35L AKT2 E2F4 MIA3 DNM1L ZNF461 ARMCX3
ZNF615 POLR1C ADAMTS5 ZNF496 FANCF HIF3A BEND4 IPO13 POLI SNHG32 CSN2 ZNF350 FAAP20 C3orf18 ARAF TAGAP SNX4 CUL7 SLC38A7 SSC4D GTF2H5 TNFRSF13B NACC1 COA4 GLP2R
LRRC2 VPS25 NPFFR1 VPS52 USP5 FXR2 NICN1 UBE3B ARL6IP4 NECTIN3-AS1 C6orf89 SLC28A2 ANO4 NIPAL2 NPRL2 CD209 FBXO42 KRTAP4-6 DELE1 IVD ZNF137P ATXN2L VPS39 ACTG2 FOXC2
ZNF614 GTPBP6 ABCC12 HCAR1 FKBP8 SNTG1 ZNF551 IP6K1 DAP3 C1orf159 TSSC4 ULK3 BRF2 UBL7 WDR45 RANBP3L PRR18 B4GALT2 TMEM231 CP KLHDC4 ATP10A HAL GALNT13 C19orf12
IL13RA2 GPKOW ZNF596 WNK1 MXRA8

Gene set: A253
